Organism: Mus musculus
Source: Gene Ontology annotations
Aspect: molecular function
Evidence codes: EXP inferred from experiment; IEA electronic annotation; ISO sequence orthology; ISS sequence or structural similarity

Genes annotated directly (3):
- Tbxas1 (thromboxane A synthase 1, platelet): enables, IEA; ISS; ISO
- Aloxe3 (arachidonate lipoxygenase 3): enables, EXP PMID:17045234; IEA; ISO
- Ptgis (prostaglandin I2 (prostacyclin) synthase): enables, IEA; ISS; ISO

Genes annotated directly: enables, IEA (5):
- Alox15 (arachidonate 15-lipoxygenase)
- Cyp1a1 (cytochrome P450, family 1, subfamily a, polypeptide 1)
- Cyp1a2 (cytochrome P450, family 1, subfamily a, polypeptide 2)
- Cyp1b1 (cytochrome P450, family 1, subfamily b, polypeptide 1)
- Cyp2s1 (cytochrome P450, family 2, subfamily s, polypeptide 1)

GO term: hydroperoxy icosatetraenoate dehydratase activity
A hydroperoxy icosatetraenoate = an oxoicosatetraenoate + H2O.
Identifier: GO:0106256
Parent terms: is a hydro-lyase activity
